lethal congenital contracture syndrome 8
Xenopus laevis, Alliance of Genome Resources disease annotations

A lethal congenital contracture syndrome characterized by congenital distal joint contractures, reduced fetal movements, and severe motor paralysis leading to death early in the neonatal period that has material basis in homozygous or compound heterozygous mutation in the ADCY6 gene on chromosome 12q13.

Identifier: DOID:0061264
Synonyms: ADCY6-RELATED CONDITION; LCCS8
Parent terms: is a lethal congenital contracture syndrome
Evidence codes: IEA electronic annotation

Associated genes (2):
- adcy6.L (adenylate cyclase 6 L homeolog): implicated via orthology, IEA based on ADCY6 (Hsa)
- adcy6.S (adenylate cyclase 6 S homeolog): implicated via orthology, IEA based on ADCY6 (Hsa)
